Organism: Homo sapiens
Source: Harmonizome dataset HMDB Metabolites of Enzymes
Set type: metabolite
Association: protein-metabolite associations by manual literature curation
Measurement: association by literature curation

Genes (34):
- LIPA (lipase A, lysosomal acid type)
- PNLIPRP1 (pancreatic lipase related protein 1)
- DGAT2 (diacylglycerol O-acyltransferase 2)
- LIPC (lipase C, hepatic type)
- APOA1 (apolipoprotein A1)
- APOA5 (apolipoprotein A5)
- APOA4 (apolipoprotein A4)
- MOGAT2 (monoacylglycerol O-acyltransferase 2)
- PNLIP (pancreatic lipase)
- PLB1 (phospholipase B1)
- APOC3 (apolipoprotein C3)
- LPL (lipoprotein lipase)
- P4HB (prolyl 4-hydroxylase subunit beta)
- SLC27A1 (solute carrier family 27 member 1)
- CPT1B (carnitine palmitoyltransferase 1B)
- MGLL (monoglyceride lipase)
- CPT2 (carnitine palmitoyltransferase 2)
- LIPE (lipase E, hormone sensitive type)
- PNLIPRP2 (pancreatic lipase related protein 2 (gene/pseudogene))
- CEL (carboxyl ester lipase)
- CD36 (CD36 molecule (CD36 blood group))
- PNPLA3 (patatin like domain 3, 1-acylglycerol-3-phosphate O-acyltransferase)
- APOE (apolipoprotein E)
- CPT1A (carnitine palmitoyltransferase 1A)
- CETP (cholesteryl ester transfer protein)
- CES1 (carboxylesterase 1)
- LIPF (lipase F, gastric type)
- MOGAT1 (monoacylglycerol O-acyltransferase 1)
- MTTP (microsomal triglyceride transfer protein)
- DGAT1 (diacylglycerol O-acyltransferase 1)
- MOGAT3 (monoacylglycerol O-acyltransferase 3)
- LIPG (lipase G, endothelial type)
- PNPLA4 (patatin like domain 4, phospholipase and triacylglycerol lipase)
- APOB (apolipoprotein B)

Set: TG(22:1(13Z)/24:1(15Z)/22:1(13Z))
Link: http://www.hmdb.ca/metabolites/HMDB51646
